Organism: Homo sapiens
Source: Harmonizome dataset GeneRIF Biological Term Annotations
Set type: biological term
Association: gene-biological term associations from literature-supported statements describing functions of genes
Measurement: association by literature curation

Genes (190):
AAGAB, ABCA1, ABCA4, ABCB1, ABCG5, ACE, ADH1B, ADH1C, ADH7, ADIPOQ, ADRB3, AGT, AGTR1, ALDH2, ANK1, APOA1, APOB, APOC1, APOE, AQP2, ARHGEF11, ARMS2, AS3MT, ATXN7, BCR,
BIK, BMP2, BMP4, BRCA1, C2, C3, CALCA, CAPN10, CCL2, CCR5, CD3D, CDH1, CFB, CFH, CFTR, CGB5, CHRM1, CHRM2, CHRM3, CHRNA3, CHRNA5, CHST6, COL1A1, COL2A1, COMT,
CRP, CTLA4, CXCL12, CYP17A1, CYP1A1, CYP1B1, CYP2C19, CYP2C9, CYP2D6, CYP2E1, CYP2W1, CYP3A5, CYP7A1, DEFB1, DMD, DMPK, DRD4, DYSF, EDN1, EFHC1, EGFR, ENPP1, ERBB2, ESR1, F5,
FADS3, FGB, FGFR2, FKRP, FMR1, FOXE3, G6PD, GAA, GALT, GBA1, GIP, GJB2, GNAS, GPT, GPX3, GREM1, GSN, GSTM1, GSTO1, GSTP1, GSTT1, HBA1, HBB, HCP5, HLA-B,
HLA-DRB1, HMOX1, HNF4A, HPS1, HPS4, HPS5, IAPP, ICAM1, IFNL3, IL10, IL15, IL19, IL1B, IL1RN, IL20, IL24, IL6, INS, IRF5, IRS1, ITGB3, JAK2, KMT2A, KRAS, LECT2,
LEP, LEPR, LMBR1, LPL, LRP1, LRP5, MGMT, MIF, MLH1, MMP3, MMP9, MMUT, MS4A1, MSX1, MTHFR, MTTP, NDP, NEWENTRY, NLRP7, NOS3, NPHS2, NPY5R, NR4A2, NTRK2, PABPN1,
PAX8, PAX9, PCSK1, PML, PMP22, PNPLA3, PON1, PPARG, PRKN, PRPF31, PSEN1, PTPN22, RB1, RBP4, REN, SCN9A, SERPINE1, SGCG, SLC16A11, SLC4A1, SRD5A2, STAT6, TCF7L2, TGFB1, TGFBI,
TLR9, TNF, TNFRSF11B, TP53, TPMT, TRPM1, TYMS, UGT1A1, USF1, VDR, VEGFA, VNN1, VPS13A, VWF, XRCC1

Set: mexican
